sister chromatid segregation (GO:0000819)
Homo sapiens, miEAA, GO Annotations indirect mature

microRNAs (43):
hsa-miR-6513-5p, hsa-miR-3668, hsa-miR-3691-3p, hsa-miR-769-3p, hsa-miR-520d-5p, hsa-miR-4524b-3p, hsa-miR-6747-3p, hsa-miR-335-5p, hsa-miR-6512-3p, hsa-miR-1248, hsa-miR-193b-3p, hsa-miR-4279, hsa-miR-1976, hsa-miR-1290, hsa-miR-26b-5p, hsa-miR-561-3p, hsa-miR-524-5p, hsa-miR-5688, hsa-miR-4297, hsa-miR-122-3p, hsa-miR-3180-5p, hsa-miR-495-3p, hsa-miR-5697, hsa-miR-4722-3p, hsa-miR-6727-3p,
hsa-miR-6849-3p, hsa-miR-7-1-3p, hsa-miR-6728-5p, hsa-miR-16-5p, hsa-miR-708-5p, hsa-miR-218-5p, hsa-miR-6720-5p, hsa-miR-103a-3p, hsa-miR-5089-5p, hsa-miR-203a-3p, hsa-miR-450b-3p, hsa-miR-3614-3p, hsa-miR-1226-3p, hsa-miR-5581-5p, hsa-miR-186-5p, hsa-miR-21-5p, hsa-miR-7-2-3p, hsa-miR-7-5p
